NR1H2 (nuclear receptor subfamily 1 group H member 2)
Homo sapiens, ChEA3 tissue library, upper GI

Content: genes co-expressed with the factor in samples of this tissue

Co-expressed genes (300):
RP11-958N24.1 GSN GPX3 MYZAP RP11-514P8.6 TNS1 NIBAN1 TLN1 SVIL LAMB2 FKBP5 SOD3 MAOA CSRP1 HLF RP11-1212A22.1 CCDC69 EHBP1L1 SYNPO2 CNN1 ITGA7 SORBS1 PLXNB1 TMEM252 PRUNE2
PLEKHF1 CACNA1H MYO1C FLNC FLNA HSPB8 FBXW5 ASB2 PTGS1 TPM2 HSPG2 FBXO32 AHNAK CH507-236L23.2 CH507-338C24.2 MYH11 PKD1 LCN6 PDK4 TNXB PALLD LRP10 ADH1B ABCC1 LPP
TMTC1 TAGLN JPH2 RP11-47G11.2 SFRP5 HCRTR1 PLIN4 LONRF1 GLUL MSRB3 TENT5B CBX7 AOC3 TACC1 ANTXR2 PYGB PKD1P1 RP11-114M1.3 CRIM1 KIF1C MMP28 CTB-133G6.1 DAAM2 MYOC ATL3
KCNQ4 DUSP3 RP11-478C6.1 ESRRA IKBKGP1 KLF9 DOCK11 PGM5 KCNMA1 AC013264.1 TMEM259 SMTN MAP3K6 COL18A1 CNOT12 TFE3 C7 RP13-36G14.3 STAT6 ZBTB47 PTPRS PAWR HIPK3 SLCO2A1 CHRDL1
ZBTB16 PPP1R12B FKBP8 AMOTL2 AHNAK2 KANK2 CPXM2 RP11-545A16.3 TRADD IGSF9B C3 ARRDC4 ITGA5 CAVIN1 PCDHGA4 STK40 LRP1 TNRC18P1 GPD1L ATP5PBP5 EOGT OR13E1P PNPLA6 COL8A2 MBNL1
SRF SUN2 HECTD3 PPP1CB ACTN4 LTBP1 SKI PRELP NTN1 DMPK CALCOCO1 ADCY5 ABCA7 SH3D19 EPS8L2 GXYLT1P3 ZBTB7B ESYT2 MAMDC2 RP11-41L14.1 AOX1 EGLN1 MYLK PIP5K1C AC094019.4
SBNO2 VWF SORT1 ACTN1 SCAP RP11-730A19.9 KLHL38 RP11-537E18.1 GAS6 UBE2CP3 SAMHD1 SSR4P1 FP325317.1 ZAP70 CDC42BPG EML2 AQP1 FYCO1 RHOB PDCD1 LGALS3 ZNF219 GPR150 RP13-128O4.3 TAPBPL
MICAL2 CLTB MFGE8 SORBS2 WNK1 RP11-504G3.4 PPP1R12C CYP4B1 TACC2 MESTP1 CST9 MPP7 PBXIP1 MTND4P14 CALD1 NLRX1 PCDHGA12 HSPA2 GALNT15 UBR4 RP11-15E1.6 PLXNB2 IGLV5-52 DAPK3 AC013461.1
AMOTL1 TMEM63B CASQ2 CDC42BPB MAP4 PROM2 ZNF415P1 ALDH3A1 SEBOX ATP8A2P2 IL4R FAM90A20 GBP2 RP11-5A19.5 PHB1P6 ANXA11 ITGA1 DES RNF138P1 NBEAL2 ARHGEF18 ACADVL PITPNM3 RNF133 PARP10
SLC22A3 FNBP1 ITGB3 TRAK2 VASP USP32 CFD TMEM129 NKD1 BCL3 NBL1 TICAM1 RP11-73M18.11 RP5-1073F15.1 AC004076.9 OXCT2P1 RP11-314N13.10 RP11-49K24.9 COL4A6 GABRR2 CCDC71 HTR2B ZNF33BP1 CCN5 HAPLN2
USP35 ATP10A RP11-346E8.1 RP11-835E18.4 GUCD1 VPS13D NOTCH1 AC121251.1 CLIC4 ARHGEF10L CPT1A RP11-731D1.3 RUSC2 EGLN3P1 SLMAP SYDE2 ATP1A2 STAB1 ARRDC2 GCN1 TAP2 CADPS2 MAFK AC096921.2 SLC25A2
DSTN YBX3 RP11-351O1.4 RP11-598D12.4 NACC2 INPP5A POU5F1P4 CHAD UBE3C SNRPGP4 KB-226F1.4 CTD-2010I16.1 AC006538.4 AEBP1 KRT17P8 IL6ST FP325331.1 GIPC1 KNOP1P2 ZHX3 TRAPPC10 HSPB7 SPA17P1 HMCN1 ENTREP1
